# Female Breast Carcinoma

Organism: Homo sapiens
Source: DisGeNET, all sources
Class: Neoplastic Process

Score 0.1 to 0.3 (3):
BRCA1 BRCA2 ERBB2

Score below 0.1, mostly text-mined (68):
TP53, AR, ESR1, PALB2, COMT, CYP19A1, PGR, CHEK2, KLK3, CYP17A1, FGFR2, PHB1, PTEN, TGFB1, RASSF1, NAT2, ALDH2, APC, ATM, CCND1, BCL2, CDH1, CDKN1B, COX11, CYP1A1,
CYP1B1, DACH1, DDT, ESR2, GATA3, HFE, IFNA2, IGF2, LASP1, MCC, MKI67, MLH1, MUTYH, MYC, NBN, OGG1, PAX5, PAX6, PIK3CA, RAD51B, RARRES2, RPA2, SIX1, SLC2A1, TGFB2,
TOP2A, VDR, ZNF217, CXCR4, PPM1D, NR1I2, BCL2L11, CILK1, ESYT1, LATS2, TOX3, CD274, MAP3K20, NLRP2, MIB1, BRIP1, ABCC11, LYPD4

UMLS: C0007104
